umbilical artery
Mus musculus, Alliance of Genome Resources curated wild-type expression

Identifier: EMAPA:36017
Parent terms: is a umbilical blood vessel
Child terms with annotated genes: umbilical artery embryonic part (7); umbilical artery extraembryonic part (12)
Aspect: anatomical structure

Genes expressed here (57):
- Ace (angiotensin I converting enzyme): (TS23, RNA in situ) PMID:21267068
- Acta2 (actin alpha 2, smooth muscle, aorta): (TS23, immunohistochemistry) PMID:17183527; (TS17, RNA in situ) PMID:8575061; 1 more
- Acvr1 (activin A receptor, type 1): (TS20, RNA in situ) PMID:7577669
- Aebp1 (AE binding protein 1): (TS21, immunohistochemistry) PMID:15749083
- Ambp (alpha 1 microglobulin/bikunin precursor): (TS20, RNA in situ) PMID:12204273
- Amer1 (APC membrane recruitment 1): (TS17, RNA in situ) PMID:20503382; (TS15, RNA in situ) PMID:20503382
- Aoc3 (amine oxidase, copper containing 3): (TS25, immunohistochemistry) PMID:18729210; (TS22, immunohistochemistry) PMID:18729210; 1 more
- Bmp4 (bone morphogenetic protein 4): (TS15, RNA in situ) PMID:7579524
- Bmpr1b (bone morphogenetic protein receptor, type 1B): (TS20, RNA in situ) PMID:7750489
- Bmx (BMX non-receptor tyrosine kinase): (TS22, RNA in situ) PMID:9323053
- Ccm2 (cerebral cavernous malformation 2): (TS22, RNA in situ) PMID:16455310
- Ccn1 (cellular communication network factor 1): (TS21, RNA in situ) PMID:1419914; (TS19, RNA in situ) PMID:20641097
- Ccn2 (cellular communication network factor 2): (TS23, RNA in situ) PMID:21267068
- Cd34 (CD34 antigen): (TS16, immunohistochemistry) PMID:9310481; (TS16, RNA in situ) PMID:9310481; 2 more
- Cdh5 (cadherin 5): (TS17, immunohistochemistry) PMID:25241746; (TS20, immunohistochemistry) PMID:20030844; 1 more
- Cdkn2a (cyclin dependent kinase inhibitor 2A): (TS28, RT-PCR) PMID:19465598
- Col8a1 (collagen, type VIII, alpha 1): (TS23, RNA in situ) PMID:21267068
- Csrp2 (cysteine and glycine-rich protein 2): (TS20, RNA in situ) PMID:11748300
- Dll4 (delta like canonical Notch ligand 4): (TS15, RNA in situ) PMID:11798067; (TS13, RNA in situ) PMID:11798067; 4 more
- Egfl7 (EGF-like domain 7): (TS17, RNA in situ) PMID:14592969
- Erg (ETS transcription factor): (TS20, immunohistochemistry) PMID:20030844
- Gata2 (GATA binding protein 2): (TS26, knock-in reporter) PMID:17395646
- Gnas (GNAS complex locus): (TS18, RNA in situ) PMID:11118888
- Inhba (inhibin beta-A): (TS20, RNA in situ) PMID:7821227
- Isl1 (ISL1 transcription factor, LIM/homeodomain): (TS19, knock-in reporter) PMID:23906961; (TS21, knock-in reporter) PMID:23906961
- Itga2b (integrin alpha 2b): (TS16, immunohistochemistry) PMID:11884039
- Kdr (kinase insert domain protein receptor): (TS20, RNA in situ) PMID:8356051; (TS22, RNA in situ) PMID:9510027; 1 more
- Kit (Kit proto-oncogene receptor tyrosine kinase): (TS17, immunohistochemistry) PMID:22558218
- Kmt2a (lysine (K)-specific methyltransferase 2A): (TS20, immunohistochemistry) PMID:27396339
- Krit1 (KRIT1, ankyrin repeat containing): (TS22, RNA in situ) PMID:16455310
- Mecom (MDS1 and EVI1 complex locus): (TS17, knock-in reporter) PMID:36104564
- Mki67 (antigen identified by monoclonal antibody Ki 67): (TS17, immunohistochemistry) PMID:22558218
- Mmp14 (matrix metallopeptidase 14 (membrane-inserted)): (TS22, RNA in situ) PMID:9325265; (TS25, RNA in situ) PMID:9325265
- Mmp2 (matrix metallopeptidase 2): (TS22, immunohistochemistry) PMID:17412577
- Mmp9 (matrix metallopeptidase 9): (TS22, immunohistochemistry) PMID:17412577
- Mylk (myosin, light polypeptide kinase): (TS23, RNA in situ) PMID:11121372
- Neo1 (neogenin): (TS22, immunohistochemistry) PMID:16552762
- Nos3 (nitric oxide synthase 3, endothelial cell): (TS19, RNA in situ) PMID:18556578
- Nuak1 (NUAK family, SNF1-like kinase, 1): (TS22, knock-in reporter) PMID:16715502
- Pdcd10 (programmed cell death 10): (TS22, RNA in situ) PMID:16455310
- Pecam1 (platelet/endothelial cell adhesion molecule 1): (TS16, immunohistochemistry) PMID:27105579; (TS13, immunohistochemistry) PMID:11798067; 5 more
- Pitx1 (paired-like homeodomain transcription factor 1): (TS15, RNA in situ) PMID:9226452
- Pitx2 (paired-like homeodomain transcription factor 2): (TS15, immunohistochemistry) PMID:10822271; (TS19, immunohistochemistry) PMID:10822271; 2 more
- Popdc2 (popeye domain containing 2): (TS21, knock-in reporter) PMID:18189275
- Ptpn23 (protein tyrosine phosphatase, non-receptor type 23): (TS20, knock-in reporter) PMID:19378249
- Ptprb (protein tyrosine phosphatase receptor type B): (TS17, knock-in reporter) PMID:17360632; (TS15, knock-in reporter) PMID:17360632
- Ptprc (protein tyrosine phosphatase receptor type C): (TS16, immunohistochemistry) PMID:11884039; (TS17, immunohistochemistry) PMID:22558218; 1 more
- Ptprm (protein tyrosine phosphatase receptor type M): (TS22, RNA in situ) PMID:9510027
- Rarb (retinoic acid receptor, beta): (TS21, RNA in situ) PMID:10842077
- Runx1 (runt related transcription factor 1): (TS14, knock-in reporter) PMID:17377529; (TS15, immunohistochemistry) PMID:34910918; 3 more
- Samd1 (sterile alpha motif domain containing 1): (TS22, RT-PCR) PMID:36810619
- Serpinb6b (serine (or cysteine) peptidase inhibitor, clade B, member 6b): (TS23, RNA in situ) PMID:21267068
- Smarca4 (SWI/SNF related, matrix associated, actin dependent regulator of chromatin, subfamily a, member 4): (TS17, immunohistochemistry) PMID:23406903
- Spn (sialophorin): (TS17, immunohistochemistry) PMID:25241746
- Tagln (transgelin): (TS17, RNA in situ) PMID:8575061
- Timp2 (tissue inhibitor of metalloproteinase 2): (TS20, RNA in situ) PMID:9325265
- Tmem100 (transmembrane protein 100): (TS19, knock-in reporter) PMID:20848592

Further genes annotated to more specific terms (4):
- Akr1c6 (aldo-keto reductase family 1, member C6)
- Col4a5 (collagen, type IV, alpha 5)
- Igf2r (insulin-like growth factor 2 receptor)
- Synm (synemin, intermediate filament protein)
